Organism: Homo sapiens
Source: miEAA, GO Annotations indirect mature

microRNAs (14):
hsa-miR-1271-5p, hsa-miR-129-5p, hsa-miR-139-5p, hsa-miR-153-5p, hsa-miR-182-5p, hsa-miR-1915-5p, hsa-miR-33a-5p, hsa-miR-4282, hsa-miR-4642, hsa-miR-484, hsa-miR-542-3p, hsa-miR-556-3p, hsa-miR-92a-3p, hsa-miR-96-5p

microRNA set: maintenance of translational fidelity (GO:1990145)
